GO term: carnitine metabolic process
Species: Aspergillus nidulans FGSC A4
Database: Gene Ontology annotations
Description: The chemical reactions and pathways involving carnitine (hydroxy-trimethyl aminobutyric acid), a compound that participates in the transfer of acyl groups across the inner mitochondrial membrane.
Identifier: GO:0009437
Synonyms: carnitine metabolism; vitamin Bt metabolic process; vitamin Bt metabolism
Parent terms: is a amino-acid betaine metabolic process
Child terms with annotated genes: carnitine biosynthetic process (3)
Aspect: biological process
Evidence codes: IBA biological aspect of ancestor; IEA electronic annotation

Genes annotated directly (3):
- ANIA_01059 (carnitine O-acetyltransferase facC): involved in, IBA; IEA
- ANIA_06279 (carnitine O-acetyltransferase acuJ): involved in, IBA
- ANIA_10447 (choline/carnitine O-acyltransferase): involved in, IBA

Further genes annotated to more specific terms (3):
- ANIA_04620 (uncharacterized protein)
- ANIA_07568 (putative Gamma-butyrobetaine hydroxylase subfamily)
- ANIA_10527 (putative trimethyllysine dioxygenase TmlH)
